Disease: Myofibroma (morphologic abnormality)
Species: Homo sapiens
Database: DisGeNET, all sources
UMLS: C1266121
Class: Neoplastic Process

Score below 0.1, mostly text-mined (13):
PDGFRB, CD34, RELA, SRF, HMGA2, ACTB, ACVRL1, CALD1, CTNNB1, DES, SLPI, SMO, VIM
